Organism: Xenopus laevis
Source: Gene Ontology annotations
Aspect: biological process
Evidence codes: IPI physical interaction; ISS sequence or structural similarity

Genes annotated directly (4):
- dennd1a.S (DENN domain containing 1A S homeolog): acts upstream of or within, ISS
- rap1gds1.L (RAP1, GTP-GDP dissociation stimulator 1 L homeolog): acts upstream of or within, IPI with ralb.L PMID:9753634
- rap1gds1.S (RAP1, GTP-GDP dissociation stimulator 1 S homeolog): acts upstream of or within, ISS
- rgs1.L (regulator of G-protein signaling 1 L homeolog): acts upstream of or within, ISS

Further genes annotated to more specific terms (1):
- dvl2.L (dishevelled segment polarity protein 2 L homeolog)

GO term: positive regulation of GTPase activity
Any process that activates or increases the activity of a GTPase.
Identifier: GO:0043547
Synonyms: up regulation of GTPase activity; up-regulation of GTPase activity; upregulation of GTPase activity
Parent terms: is a regulation of GTPase activity; is a positive regulation of hydrolase activity
Child terms with annotated genes: activation of GTPase activity (1)
